# allantoinase activity

Organism: Danio rerio
Source: Gene Ontology annotations
Aspect: molecular function
Evidence codes: IEA electronic annotation

Catalysis of the reaction: allantoin + H2O = allantoate.

Genes annotated directly (1):
- zgc:103559 (zgc:103559): enables, IEA

Identifier: GO:0004038
Parent terms: is a hydrolase activity, acting on carbon-nitrogen (but not peptide) bonds, in cyclic amides
